PMC10925886__F3
Homo sapiens, Harmonizome dataset PFOCR Pathway Figure Associations 2024

Myeloid cell behaviors and functions by the circadian clock (Pathway Figure Optical Character Recognition, )

Study: PMC10925886
Link: https://pfocr.wikipathways.org/figures/PMC10925886__F3.html
Set type: pathway
Association: protein-pathway associations extracted from figures in published literature
Measurement: association by literature curation

Genes (8):
- ICAM1 (intercellular adhesion molecule 1)
- CXCR2 (C-X-C motif chemokine receptor 2)
- CXCL12 (C-X-C motif chemokine ligand 12)
- CXCR4 (C-X-C motif chemokine receptor 4)
- CD86 (CD86 molecule)
- CCL21 (C-C motif chemokine ligand 21)
- CD99 (CD99 molecule (Xg blood group))
- CXCL2 (C-X-C motif chemokine ligand 2)
